B.arpap
Caenorhabditis elegans, WormBase anatomy annotations

post-embryonic cell of pedigree B.arpap

Identifier: WBbt:0007070
Parent terms: is a post-embryonic cell

Genes expressed here (1):
- lin-29 (C2H2-type domain-containing protein;Zinc finger transcription factor lin-29): WBPaper00003403
